Organism: Homo sapiens
Source: DisGeNET, all sources
Class: Anatomical Abnormality

Score 0.1 to 0.3 (11):
DPF2, SMARCA4, SMARCB1, SMARCC2, SMARCE1, SOX4, SOX11, ARID1A, CNTNAP1, ARID1B, ARID2

Disease: Hypoplastic fifth fingernail
UMLS: C4024682
